# increased mitochondrial size

Organism: Mus musculus
Source: Mouse Genome Informatics, Mammalian Phenotype annotations of single-gene genotypes

increased size of the cellular organelles responsible for energy production

Genes whose perturbation gives this phenotype (28):
- Tmem135 (transmembrane protein 135): Tmem135<fun025>/Tmem135<fun025> PMID:27863209
- Afg3l2 (AFG3-like AAA ATPase 2): Afg3l2<Emv66>/Afg3l2<+> PMID:19625515
- Them5 (thioesterase superfamily member 5): Them5<tm1Hem>/Them5<tm1Hem> PMID:22586271
- Epg5 (ectopic P-granules 5 autophagy tethering factor): Epg5<tm1Ygz>/Epg5<tm1Ygz> PMID:23479740
- Dhtkd1 (dehydrogenase E1 and transketolase domain containing 1): Dhtkd1<tm1Mmgu>/Dhtkd1<tm1Mmgu> PMID:32169121
- Hat1 (histone aminotransferase 1): Hat1<tm1.1Mrpa>/Hat1<tm1.1Mrpa> PMID:31290578
- Rangrf (RAN guanine nucleotide release factor): Rangrf<tm1.1Tke>/Rangrf<tm1.1Tke> PMID:35533905
- Mterf2 (mitochondrial transcription termination factor 2): Mterf2<Gt(OST453159)Lex>/Mterf2<Gt(OST453159)Lex> PMID:19490905
- Cd44 (CD44 antigen): Cd44<tm1Mak>/Cd44<tm1Mak> PMID:15126101
- Des (desmin): Des<tm1.1Ccrs>/Des<tm1.1Ccrs> PMID:25394388
- Dnm2 (dynamin 2): Dnm2<tm4.1Ics>/Dnm2<+> PMID:32809972
- Oma1 (OMA1 zinc metallopeptidase): Oma1<tm1Otin>/Oma1<tm1Otin> PMID:22433842
- Mff (mitochondrial fission factor): Mff<Gt(AZ0438)Wtsi>/Mff<Gt(AZ0438)Wtsi> PMID:33476744
- Tfam (transcription factor A, mitochondrial): Tfam<tm1.1Lrsn>/Tfam<tm1.1Lrsn> PMID:9500544
- Cisd2 (CDGSH iron sulfur domain 2): Cisd2<Gt(XS0445)Wtsi>/Cisd2<Gt(XS0445)Wtsi> PMID:22343142
- Polg (polymerase (DNA directed), gamma): Polg<tm1.1Lrsn>/Polg<tm1.1Lrsn> PMID:15164064
- Rnaseh1 (ribonuclease H1): Rnaseh1<tm1Crh>/Rnaseh1<tm1Crh> PMID:12667461
- Wdr81 (WD repeat domain 81): Wdr81<nur5>/Wdr81<nur5> PMID:23595742
- Cdk5rap1 (CDK5 regulatory subunit associated protein 1): Cdk5rap1<tm1.2Tomik>/Cdk5rap1<tm1.2Tomik> PMID:25738458
- Gt(ROSA)26Sor (gene trap ROSA 26, Philippe Soriano): Gt(ROSA)26Sor<tm1(H1/tetO-RNAi:Fxn)Dhg>/Gt(ROSA)26Sor<+> PMID:29257745
- Ncoa3 (nuclear receptor coactivator 3): Ncoa3<tm1Jxu>/Ncoa3<tm1Jxu> PMID:18957541
- Slc25a48 (solute carrier family 25, member 48): Slc25a48<em1(IMPC)J>/Slc25a48<em1(IMPC)J> PMID:39111307
- Gdap1 (ganglioside-induced differentiation-associated-protein 1): Gdap1<tm1.2Geno>/Gdap1<tm1.2Geno> PMID:25860513; Gdap1<tm1.1Ics>/Gdap1<tm1.1Ics> PMID:24480485
- Clpp (caseinolytic mitochondrial matrix peptidase proteolytic subunit): Clpp<Gt(IST11134F10)Tigm>/Clpp<Gt(IST11134F10)Tigm> PMID:23851121; Clpp<Gt(IST13563G11)Tigm>/Clpp<Gt(IST13563G11)Tigm> PMID:23851121
- Bcs1l (BCS1 homolog, ubiquinol-cytochrome c reductase complex chaperone): Bcs1l<tm1.1Levp>/Bcs1l<tm1.1Levp> PMID:21274865
- Opa1 (OPA1, mitochondrial dynamin like GTPase): Opa1<tm1.1Geno>/Opa1<+> PMID:23250881
- Dnm1l (dynamin 1-like): Dnm1l<tm1.2Miha>/Dnm1l<tm1.2Miha> PMID:19578372
- Cbl (Cbl proto-oncogene): Cbl<tm1Ddlb>/Cbl<tm1Ddlb> PMID:15520865

Further genes annotated to more specific terms (23):
- Sod1 (superoxide dismutase 1, soluble)
- Dguok (deoxyguanosine kinase)
- Lrrc46 (leucine rich repeat containing 46)
- Pla2g3 (phospholipase A2, group III)
- Atpaf1 (ATP synthase mitochondrial F1 complex assembly factor 1)
- Hacd2 (3-hydroxyacyl-CoA dehydratase 2)
- Gfer (growth factor, augmenter of liver regeneration)
- Muc2 (mucin 2)
- Mtfmt (mitochondrial methionyl-tRNA formyltransferase)
- Htra2 (HtrA serine peptidase 2)
- Mpv17 (MpV17 mitochondrial inner membrane protein)
- Gpx4 (glutathione peroxidase 4)
- Lancl1 (LanC (bacterial lantibiotic synthetase component C)-like 1)
- Ctns (cystinosis, nephropathic)
- Cmtm3 (CKLF-like MARVEL transmembrane domain containing 3)
- Hoxa11os (homeobox A11, opposite strand)
- Cacna1s (calcium channel, voltage-dependent, L type, alpha 1S subunit)
- Chdh (choline dehydrogenase)
- Slc8a1 (solute carrier family 8 (sodium/calcium exchanger), member 1)
- Pex1 (peroxisomal biogenesis factor 1)
- Lrrk2 (leucine-rich repeat kinase 2)
- Orai1 (ORAI calcium release-activated calcium modulator 1)
- Stim1 (stromal interaction molecule 1)

Identifier: MP:0011630
Synonyms: enlarged mitochondria; increased mitochondria size
Parent terms: is a abnormal mitochondrial morphology
Child terms with annotated genes: dilated mitochondrion (20); increased sperm mitochondrial size (5); increased skeletal muscle fiber mitochondrial size (2)
